# messenger

Organism: Homo sapiens
Source: Harmonizome dataset GeneRIF Biological Term Annotations
Set type: biological term
Association: gene-biological term associations from literature-supported statements describing functions of genes
Measurement: association by literature curation

Genes (213):
ABCC8, ABCG2, ACTA1, ADCY7, ADIPOR1, ADIPOR2, AFP, AGO2, AGT, AKAP5, AKT1, APLN, APOBEC3G, AQP8, AURKA, BACH1, BAX, BCL2, BDNF, BIRC5, BMP2, BMP6, BMP7, CA2, CAMK2A,
CAMP, CAPN10, CAPN3, CASC3, CASP3, CAV1, CCL2, CCL20, CCL5, CCNA1, CCNB1, CCNB2, CCND1, CD14, CD38, CD40, CDH1, CEBPA, CFTR, CGAS, CHGB, CNR1, COL1A1, COMT, CRHR1,
CRP, CSF3R, CST1, CYP21A2, CYP2E1, CYP3A7, DAXX, DDAH1, DDAH2, DEFB1, DEFB4A, DIAPH1, DNMT3A, DRD1, DUSP16, EDN1, EDNRA, EDNRB, EGFR, EIF3E, EPAS1, EZH2, F3, FAAH, FGFR3,
FLT3, FMR1, FN1, FOSL1, FOXA1, FOXP1, FURIN, GDF3, GRIN2A, GSK3B, GUCY1A2, HAMP, HAVCR2, HBB, HIF1A, HMOX1, HNRNPA1, HNRNPD, ID4, IFNB1, IGF1, IGFBP2, IL17A, IL18BP, IL1B,
IL22, KEAP1, KIT, LEP, LGALS13, LHB, LHCGR, LIFR, LMNA, LMNB1, LPAR3, LPIN1, MAFB, MAPK1, MAPK14, MAPK3, MAPKAPK2, MDK, MICA, MIR124-1, MIR126, MIR196A1, MIR212, MIR214, MIR27B,
MIR34A, MMP1, MMP10, MMP8, MMP9, MMUT, MTOR, MUC1, MUC16, NAMPT, NAT1, NCBP1, NFE2L2, NFKB1, NFKBIA, NLRP3, NOD1, NOD2, NOS3, NTNG1, NTRK2, NUPR1, OCA2, ORM1, PABPC1,
PARG, PARP1, PCCA, PDGFD, PECAM1, PGR, PIK3CA, POLR1A, POU5F1, PPARG, PRM1, PRM2, PROM1, PTGFR, PTGS2, PTX4, RAVER1, RBMY1A1, RET, RUNX2, RXRA, RXRB, SCNN1B, SCNN1G, SEMA6B,
SERPINF1, SF3B1, SIK3, SIRT1, SLC1A5, SLC22A5, SLC6A4, SLC7A11, SMN1, SMN2, SND1, SOD2, SOX2, SRY, STAT3, STAU1, STING1, TFF2, TGFA, TGFB1, TICAM1, TLR2, TNC, TNF, TNFSF11,
TP53, TP63, TRPM2, TRPM8, TRPV2, TRPV3, TRPV4, TSHR, VDR, VEGFA, VEGFD, YBX1, YTHDF2
